# ZNF687 (zinc finger protein 687)

Organism: Homo sapiens
Source: ChEA3 tissue library, retina
Content: genes co-expressed with the factor in samples of this tissue

Co-expressed genes (300):
TMEM201 NISCH FOXO6 WDR33 EPHA8 USP19 AP4M1 LMO1 GPSM1 CCDC60 SDHAP3 KCNF1 TSNARE1 GADD45G MINDY4 CREB3L4 MPRIPP1 AMBRA1 GUSBP3 RP11-815J4.6 DCP2 RASGEF1B FARS2 BIN1 EHMT2
TYW1B CMTR1 ZNF517 RP11-480I12.2 SETDB1 ZBTB48 ADGRV1 NEUROG1 DIS3L2 H2BC8 POLR1H AARS2 AMER2 OTX2 AC125232.1 GUSBP9 ZXDC TRIM60P18 RP11-974F13.5 THADA HADHAP1 LCORL H2BC3 COL16A1 FARP2
DHX30 LRRC70 FASTKD1 LRBA COQ4 ZNF138 SLC10A4 TMEM177 H2AC8 AC006042.8 LHX3 ZNF680 SLC38A9 HES6 SLC37A4 MTCL3 RIOX2 KLHL29 IGSF9 RP11-486G15.1 ZNF76 WSCD1 GALT RPL18P10 RP11-74E24.2
KIF21B H1-3 INHBB DDX18P5 TAS2R64P RP11-216N14.7 SLC6A3 BRPF1 RP11-576C12.1 HAUS1P3 PCDHGB3 ZNF484 TIAM2 H4C4 AK3P3 PLEKHA7 REPIN1 AC007256.5 CUL9 PCBP4 RP11-500K19.2 RP11-108M9.5 FBXO10 ACTG1P18 C10orf105
RADIL RP11-124L9.1 ZSCAN25 H2AC18 RP11-43P8.2 RP5-1115A15.2 AKR7A2P1 C8orf82 PRDX3P4 PPOX RP11-367O10.1 GPRIN3 TAS2R12P AC159540.14 GAS1 H2BC27P GCK TAS2R13 TAS2R46 CNNM3 MMD2 FCF1P7 KRT18P63 ATP8A1 H4C5
ZNF141 RP11-467H10.1 TAS2R19 ZMYM2 RP11-550I15.1 RP11-174C7.3 RP11-1036F1.1 RP11-606P2.1 CRABP2 RP11-136C24.3 H2AC16 H3C6 PLCL2 CAND2 RP11-393I2.2 H2AC25 PSAPL1 PHB1P4 SLC22A23 H4C13 KCNK3 MUTYH PRSS48 H1-5 AC092881.1
ZBTB17 H3C11 ZKSCAN4 RP11-673D15.7 GRIK3 TAF13P2 TMEM198 CABP2 RP11-311B14.1 TAS2R18P H4C15 HINT1P2 H2BC14 INTS9 RP5-916O11.3 CXCR6 RMND5A MIOS WDR91 H1-2 RP11-104G3.2 GPR22 KRT18P6 SLC29A3 AC002429.4
NUMA1 DNMT3A RP11-476C8.2 RP11-1264N5.1 RP1-102G20.4 KRABD1 SAP18P2 IGSF9B GARNL3 WASH2P HNRNPRP1 RBM4 TAS2R15P LFNG PIGFP2 RIMBP3C LEMD1 TAS2R20 NECAP1P2 NUTM2A AC083862.6 NUDT19P4 PTBP2 OSBPL9P4 TSPAN9
RP11-313C15.2 H3C12 CH17-264B6.4 SLC35E2A AC007790.4 SNRPGP18 DST RP11-417B4.3 MRPL22P1 PRICKLE2 RP11-506H20.2 WNT10A HMGN2P38 CLDN20 ANAPC10 RP11-631M21.7 RP11-10G15.4 PRRT4 RP11-731D1.1 KRT18P31 AF131215.1 EML4 NUP133 CTC-422A18.1 CRYBG3
RBM15B RP11-514P8.6 NOTCH1 H2BC4 RP11-508N12.3 MORN1 BRF2 AASDH FABP7P1 ME3 JMJD4 RP11-497H16.5 SHOC1 RP11-351O1.4 KLF15 MMP17 TAS2R31 ZNF189 CCDC88C ENPP7P4 KATNIP MARCHF8 AC073410.1 PRDX2P3 MRPS30
STXBP5L H2AC14 RP11-723O4.6 GUSBP4 FAM186B SPOUT1 RP11-414C16.1 RP11-87O11.1 ANKRD31 UNCX SF3A3P2 ZNF879 ZNF496 RP11-423F24.3 ZNF398 NEUROD4 GUSBP2 NFYC LRP5 HLA-Z FXNP2 RP11-262H14.5 GDI2P2 RP11-312B8.2 TAS2R30
SLC29A2 RP1-283E3.4 FAM184B ZNF678 ZNF3 RP11-2H8.4 ANKRD36C H3C7 PCDHGB8P RNF138P1 TSPAN11 RP11-39E3.4 FLAD1 GAPDHP42 NRARP RPL7P7 TRIM13 BAZ2B RP4-633I8.3 TEX22 TAS2R50 KIF26A ARHGEF4 KRR1P1 ANKRD39
